Relations of Homo sapiens PAXBP1 in curated interaction databases, through Pathway Commons

PAXBP1 interacts with ACTC1 (BioGRID) [PMID 30890647]; AR (BioGRID) [PMID 33640491]; BIRC3 (BioGRID) [PMID 30948266]; BMI1 (BioGRID) [PMID 24457600]; CD2BP2 (BioGRID) [PMID 35271311]; CHD3 (BioGRID) [PMID 28977666]; CHD4 (BioGRID) [PMID 28977666]; CIT (BioGRID) [PMID 31586073]; CTNNB1 (BIND) [PMID 15304487]; DDRGK1 (BioGRID) [PMID 32807901]; DDX23 (IntAct/BioGRID) [PMID 26186194, 28514442, 33961781, 34079125]; DENND4A (BIND) [PMID 14980218]; DHX15 (IntAct) [PMID 24304693]; DHX40 (BioGRID) [PMID 34079125]; DHX8 (BioGRID) [PMID 34079125]; DISC1 (IntAct) [PMID 31413325]; DNAJC17 (BioGRID) [PMID 33957083]; DOT1L (BioGRID) [PMID 35850772]; E2F4 (BIND) [PMID 15525513, 15782160]; EFTUD2 (BioGRID) [PMID 28515276, 33961781]; ESR1 (BIND/IntAct/BioGRID) [PMID 15304487, 15345050, 16009131, 31527615]; ESR2 (BioGRID) [PMID 29509190]; EZH2 (BioGRID) [PMID 27634302]; FOXA1 (BIND) [PMID 16009131]; GPATCH3 (BioGRID) [PMID 33961781].
PAXBP1 interacts with H3-4 (BIND) [PMID 15680324]; H4C1 (BIND/BioGRID) [PMID 15345777, 30804502]; H4C11 (BIND/BioGRID) [PMID 15345777, 30804502]; H4C12 (BIND/BioGRID) [PMID 15345777, 30804502]; H4C13 (BIND/BioGRID) [PMID 15345777, 30804502]; H4C14 (BIND/BioGRID) [PMID 15345777, 30804502]; H4C15 (BIND/BioGRID) [PMID 15345777, 30804502]; H4C16 (BIND/BioGRID) [PMID 15345777, 30804502]; H4C2 (BIND/BioGRID) [PMID 15345777, 30804502]; H4C3 (BIND/BioGRID) [PMID 15345777, 30804502]; H4C4 (BIND/BioGRID) [PMID 15345777, 30804502]; H4C5 (BIND/BioGRID) [PMID 15345777, 30804502]; H4C6 (BIND/BioGRID) [PMID 15345777, 30804502]; H4C8 (BIND/BioGRID) [PMID 15345777, 30804502]; H4C9 (BIND/BioGRID) [PMID 15345777, 30804502]; HDAC11 (IntAct/BioGRID) [PMID 23752268, 28514442, 33961781]; HDLBP (BioGRID) [PMID 36244648]; HEATR6 (BIND) [PMID 16009131]; HECTD1 (BioGRID) [PMID 29511261]; HERC2 (BioGRID) [PMID 29511261]; IFI27L1 (BioGRID) [PMID 33961781]; JMJD6 (IntAct/BioGRID) [PMID 28514442, 33961781]; JPH4 (IntAct/BioGRID) [PMID 28514442, 33961781]; JUN (IntAct) [PMID 25609649]; KIAA1143 (IntAct/BioGRID) [PMID 28514442, 33961781].
PAXBP1 interacts with KIF14 (BioGRID) [PMID 31586073]; KIF20A (BioGRID) [PMID 31586073]; LSM3 (BioGRID) [PMID 33961781]; MALL (BioGRID) [PMID 33961781]; MAPKAPK2 (BioGRID) [PMID 33961781]; MED1 (BIND) [PMID 15989967]; MED11 (BIND) [PMID 15989967]; MED19 (BIND) [PMID 15989967]; MED21 (BIND) [PMID 15989967]; MED25 (BIND) [PMID 15989967]; MEN1 (BioGRID) [PMID 35850772]; MIRLET7G (BioGRID) [PMID 28431233]; MIRLET7I (BioGRID) [PMID 28431233]; MKI67 (IntAct/BioGRID) [PMID 26949251]; MOV10 (BioGRID) [PMID 22658674]; MYC (BioGRID) [PMID 35013218]; MYCN (BioGRID) [PMID 35013218]; NR2C2 (BioGRID) [PMID 30463901]; NRBF2 (BioGRID) [PMID 33961781]; NUP43 (BioGRID) [PMID 37689310]; NXF1 (BioGRID) [PMID 22658674]; PADI4 (BIND) [PMID 15345777]; POLR2A (BIND) [PMID 15899964, 16009131]; PPIE (BioGRID) [PMID 27684187]; PQBP1 (BioGRID) [PMID 33961781].
PAXBP1 interacts with PRKAR1A (BioGRID) [PMID 33961781]; PRMT1 (BioGRID) [PMID 34728620]; PRPF8 (BioGRID) [PMID 28515276]; RAD18 (BioGRID) [PMID 31076518]; RAF1 (BioGRID) [PMID 36244648]; RBL2 (BIND) [PMID 15525513]; RBM39 (BioGRID) [PMID 35271311]; RC3H2 (BioGRID) [PMID 30209976]; RIOK1 (BioGRID) [PMID 21081503]; RSRC1 (IntAct/BioGRID) [PMID 26186194, 28514442, 33961781]; SF3A1 (BioGRID) [PMID 35271311]; SF3B1 (BioGRID) [PMID 35271311]; SLC22A23 (IntAct/BioGRID) [PMID 28514442, 33961781]; SMAD2 (IntAct) [PMID 20195357]; SMC5 (IntAct) [PMID 36373674]; SNRNP40 (IntAct/BioGRID) [PMID 26186194, 28514442, 33961781, 37689310]; SNRNP70 (BioGRID) [PMID 29802200]; SNRPA (BioGRID) [PMID 35271311]; SNRPA1 (BioGRID) [PMID 33961781]; SNRPB (BioGRID) [PMID 33961781, 35271311]; SNRPC (BioGRID) [PMID 35271311]; SNRPD3 (BioGRID) [PMID 33961781]; SNRPE (IntAct/BioGRID) [PMID 28514442, 33961781]; SNRPF (IntAct/BioGRID) [PMID 28514442, 33961781, 35271311]; SNRPG (BioGRID) [PMID 28514442, 33961781].
PAXBP1 interacts with SNRPGP15 (IntAct) [PMID 28514442]; SNRPN (IntAct/BioGRID) [PMID 28514442, 33961781]; SP1 (BIND) [PMID 14980218]; SRPK2 (IntAct/BioGRID) [PMID 32707033, 33961781]; SRPK3 (BioGRID) [PMID 33961781]; SRSF4 (BioGRID) [PMID 33961781]; SRSF6 (BioGRID) [PMID 33961781]; SUZ12 (BioGRID) [PMID 27634302]; TAF1 (BIND) [PMID 15899964]; TAF15 (BioGRID) [PMID 29884807]; TAGLN (IntAct) [PMID 32774160]; TERF2 (BioGRID) [PMID 20811636]; TERF2IP (BioGRID) [PMID 34079125]; TFIP11 (IntAct/BioGRID) [PMID 24304693, 26344197]; TLE3 (BioGRID) [PMID 37689310]; TLK2 (IntAct) [PMID 33323470]; TNIP2 (BioGRID) [PMID 27609421]; TP53 (BIND) [PMID 14980218]; TPX2 (BioGRID) [PMID 33961781]; TRIM67 (BioGRID) [PMID 36215168]; TSSC4 (IntAct/BioGRID) [PMID 26186194, 28514442]; UBR5 (BioGRID) [PMID 31365120]; UFL1 (BioGRID) [PMID 32807901]; USP37 (BioGRID) [PMID 26299517]; ZC3H18 (BioGRID) [PMID 29298432].
PAXBP1 interacts with ZRANB1 (BioGRID) [PMID 35944360].
PAXBP1 is in a complex with ACIN1 (CORUM) [PMID 12226669]; ALYREF (CORUM) [PMID 12226669]; AQR (CORUM) [PMID 12226669]; BCAS2 (CORUM) [PMID 12226669]; BUD13 (CORUM) [PMID 12226669]; BUD31 (CORUM) [PMID 12226669]; CACTIN (CORUM) [PMID 12226669]; CD2BP2 (CORUM) [PMID 12226669]; CDC40 (CORUM) [PMID 12226669]; CDC5L (CORUM) [PMID 12226669]; CDK12 (CORUM) [PMID 12226669]; CFAP20 (CORUM) [PMID 12226669]; CIRBP (CORUM) [PMID 12226669]; CPSF6 (CORUM) [PMID 12226669]; CRNKL1 (CORUM) [PMID 12226669]; CTNNBL1 (CORUM) [PMID 12226669]; CWC15 (CORUM) [PMID 12226669]; CWC22 (CORUM) [PMID 12226669]; DDX17 (CORUM) [PMID 12226669]; DDX23 (CORUM) [PMID 12226669]; DDX39B (CORUM) [PMID 12226669]; DDX3X (CORUM) [PMID 12226669]; DDX41 (CORUM) [PMID 12226669]; DDX46 (CORUM) [PMID 12226669]; DDX5 (CORUM) [PMID 12226669].
PAXBP1 is in a complex with DHX15 (CORUM) [PMID 12226669]; DHX16 (CORUM) [PMID 12226669]; DHX38 (CORUM) [PMID 12226669]; DHX8 (CORUM) [PMID 12226669]; DHX9 (CORUM) [PMID 12226669]; DNAJC8 (CORUM) [PMID 12226669]; EFTUD2 (CORUM) [PMID 12226669]; EIF4A3 (CORUM) [PMID 12226669]; ESS2 (CORUM) [PMID 12226669]; HTATSF1 (CORUM) [PMID 12226669]; IGF2BP3 (CORUM) [PMID 12226669]; IK (CORUM) [PMID 12226669]; ISY1 (CORUM) [PMID 12226669]; LSM2 (CORUM) [PMID 12226669]; LSM3 (CORUM) [PMID 12226669]; LSM4 (CORUM) [PMID 12226669]; LSM6 (CORUM) [PMID 12226669]; LSM7 (CORUM) [PMID 12226669]; LUC7L3 (CORUM) [PMID 12226669]; MAGOH (CORUM) [PMID 12226669]; MFAP1 (CORUM) [PMID 12226669]; MOV10 (CORUM) [PMID 12226669]; MTREX (CORUM) [PMID 12226669]; NCBP1 (CORUM) [PMID 12226669]; NCBP2 (CORUM) [PMID 12226669].
PAXBP1 is in a complex with NUDT21 (CORUM) [PMID 12226669]; PABPC1 (CORUM) [PMID 12226669]; PLRG1 (CORUM) [PMID 12226669]; PPIE (CORUM) [PMID 12226669]; PPIH (CORUM) [PMID 12226669]; PPIL1 (CORUM) [PMID 12226669]; PPIL2 (CORUM) [PMID 12226669]; PPIL3 (CORUM) [PMID 12226669]; PPM1G (CORUM) [PMID 12226669]; PPWD1 (CORUM) [PMID 12226669]; PRP4K (CORUM) [PMID 12226669]; PRPF18 (CORUM) [PMID 12226669]; PRPF19 (CORUM) [PMID 12226669]; PRPF3 (CORUM) [PMID 12226669]; PRPF31 (CORUM) [PMID 12226669]; PRPF4 (CORUM) [PMID 12226669]; PRPF40A (CORUM) [PMID 12226669]; PRPF6 (CORUM) [PMID 12226669]; PRPF8 (CORUM) [PMID 12226669]; PUF60 (CORUM) [PMID 12226669]; RBM15 (CORUM) [PMID 12226669]; RBM17 (CORUM) [PMID 12226669]; RBM22 (CORUM) [PMID 12226669]; RBM25 (CORUM) [PMID 12226669]; RBM39 (CORUM) [PMID 12226669].
PAXBP1 is in a complex with RBM8A (CORUM) [PMID 12226669]; RNPS1 (CORUM) [PMID 12226669]; SART1 (CORUM) [PMID 12226669]; SF1 (CORUM) [PMID 12226669]; SF3A1 (CORUM) [PMID 12226669]; SF3A2 (CORUM) [PMID 12226669]; SF3A3 (CORUM) [PMID 12226669]; SF3B1 (CORUM) [PMID 12226669]; SF3B2 (CORUM) [PMID 12226669]; SF3B3 (CORUM) [PMID 12226669]; SF3B4 (CORUM) [PMID 12226669]; SF3B6 (CORUM) [PMID 12226669]; SLU7 (CORUM) [PMID 12226669]; SMNDC1 (CORUM) [PMID 12226669]; SMU1 (CORUM) [PMID 12226669]; SNRNP200 (CORUM) [PMID 12226669]; SNRNP27 (CORUM) [PMID 12226669]; SNRNP40 (CORUM) [PMID 12226669]; SNRNP70 (CORUM) [PMID 12226669]; SNRPA (CORUM) [PMID 12226669]; SNRPA1 (CORUM) [PMID 12226669]; SNRPB (CORUM) [PMID 12226669]; SNRPB2 (CORUM) [PMID 12226669]; SNRPC (CORUM) [PMID 12226669]; SNRPD1 (CORUM) [PMID 12226669].
PAXBP1 is in a complex with SNRPD2 (CORUM) [PMID 12226669]; SNRPD3 (CORUM) [PMID 12226669]; SNRPE (CORUM) [PMID 12226669]; SNRPF (CORUM) [PMID 12226669]; SNRPG (CORUM) [PMID 12226669]; SNU13 (CORUM) [PMID 12226669]; SNW1 (CORUM) [PMID 12226669]; SPEN (CORUM) [PMID 12226669]; SRRM1 (CORUM) [PMID 12226669]; SRRM2 (CORUM) [PMID 12226669]; SRRT (CORUM) [PMID 12226669]; SRSF1 (CORUM) [PMID 12226669]; SRSF11 (CORUM) [PMID 12226669]; SRSF2 (CORUM) [PMID 12226669]; SRSF3 (CORUM) [PMID 12226669]; SRSF4 (CORUM) [PMID 12226669]; SRSF5 (CORUM) [PMID 12226669]; SRSF6 (CORUM) [PMID 12226669]; SRSF7 (CORUM) [PMID 12226669]; SRSF9 (CORUM) [PMID 12226669]; SYF2 (CORUM) [PMID 12226669]; TCERG1 (CORUM) [PMID 12226669]; TFIP11 (CORUM) [PMID 12226669]; THOC1 (CORUM) [PMID 12226669]; THOC2 (CORUM) [PMID 12226669].
PAXBP1 is in a complex with THOC3 (CORUM) [PMID 12226669]; THOC5 (CORUM) [PMID 12226669]; THOC6 (CORUM) [PMID 12226669]; THOC7 (CORUM) [PMID 12226669]; TRA2B (CORUM) [PMID 12226669]; TRIR (CORUM) [PMID 12226669]; TXNL4A (CORUM) [PMID 12226669]; U2AF1 (CORUM) [PMID 12226669]; U2AF2 (CORUM) [PMID 12226669]; U2SURP (CORUM) [PMID 12226669]; USP39 (CORUM) [PMID 12226669]; VIRMA (CORUM) [PMID 12226669]; WBP11 (CORUM) [PMID 12226669]; WTAP (CORUM) [PMID 12226669]; XAB2 (CORUM) [PMID 12226669]; ZNF207 (CORUM) [PMID 12226669].